Organism: Homo sapiens
Source: DGIdb

Targets (4):
- POLK (DNA polymerase kappa): DTC
- FEN1 (flap structure-specific endonuclease 1): DTC
- RGS4 (regulator of G protein signaling 4): inhibitor; GuideToPharmacology
- POLH (DNA polymerase eta): DTC

Compound: CCG-63802
